Organism: Drosophila melanogaster
Source: FlyBase gene groups

Dna polymerase zeta (DNAPOLZ) (4):
PolD2, PolD3, PolZ1, PolZ2

Dna polymerase delta (DNAPOLD) (3):
- PolD1 (DNA polymerase delta subunit 1)
- PolD2 (DNA polymerase delta subunit 2)
- PolD3 (DNA polymerase delta subunit 3)

Dna polymerase alpha-primase (DNAPOLA) (4):
PolA1, PolA2, Prim1, Prim2

Dna polymerase rev1 (DNAPOL-REV1) (1):
Rev1

Dna polymerase gamma (DNAPOLG) (2):
- PolG1 (DNA polymerase gamma subunit 1)
- PolG2 (DNA polymerase gamma subunit 2)

Dna polymerase theta (DNAPOLQ) (1):
PolQ

Dna polymerase epsilon (DNAPOLE) (4):
Chrac-14, PolE1, PolE2, PolE4

Dna polymerase iota (DNAPOLI) (1):
PolI

Dna polymerase eta (DNAPOLH) (1):
- PolH (DNA polymerase eta)

Gene group: Dna polymerases (DNAPOL)
Identifier: FBgg0001200
Child terms with annotated genes: Dna polymerase zeta (DNAPOLZ) (4); Dna polymerase delta (DNAPOLD) (3); Dna polymerase alpha-primase (DNAPOLA) (4); Dna polymerase rev1 (DNAPOL-REV1) (1); Dna polymerase gamma (DNAPOLG) (2); Dna polymerase theta (DNAPOLQ) (1); Dna polymerase epsilon (DNAPOLE) (4); Dna polymerase iota (DNAPOLI) (1); Dna polymerase eta (DNAPOLH) (1)
